Gene set: fusion
Species: Homo sapiens
Database: Harmonizome dataset GeneRIF Biological Term Annotations
Set type: biological term
Association: gene-biological term associations from literature-supported statements describing functions of genes
Measurement: association by literature curation

Genes (784):
PLD6 OTOF RAB34 TBC1D4 TNFSF11 SLC1A2 POT1 IGH AKAP9 RET CD9 EPCAM VAMP3 GDF5 PLEKHF2 CKB NOX5 ETV4 MAP1LC3A ITGA5 DEFB104A ITGAV EFNB2 KAT6A CAMP
PRKAA1 RAB11FIP1 ANXA7 NUDT1 TECPR1 RGS5 NOTCH2 STIL RHEBL1 CBL MCAM NRAS KMT2A HOXD13 CYBB DDX5 TF NEBL CUX1 LCN2 GABARAP IL11 ESCO1 GEMIN2 KAT5
KDM5A PIK3CA ERBB2 NSD1 ANXA1 CCDC6 MTOR INHBA GABARAPL2 LBP HLA-B MYBL2 VTI1A LYZ TBL1XR1 NCOA2 RPS6KB1 MMP2 NFATC1 ERG IFNGR2 PIK3CG JAZF1 DNM1L IKBKG
TNFRSF8 MET ALK IGF2BP1 SEPTIN6 HLA-DRB4 MAP3K14 CD47 SLC1A5 VAMP8 CDKN2D HBA2 PAX7 SYK MRAP MALT1 ASPA PIK3R3 ATG4D TNFRSF13C EXOC6B OPA1 ZNF444 DCLRE1B TNNI3
HOXC13 CPLX1 CNTRL BIRC3 TFE3 BECN1 PTPN3 ATG4B TACC1 PGBD3 CTNNB1 LIN28A MPO LGALS1 PTEN ABCB1 ABI1 PDGFRB ISG15 CCR6 TFEB NSD3 VEGFC DNM1 CCND3
NOTCH1 OPTN CREB3L2 IDH1 RAF1 CHRNG ZNF384 CHIC2 SNAP29 KTN1 ZC3HAV1L IL2 TRAF2 RORA PCM1 COL18A1 SIAH1 POU5F1 RNF213 AURKA SIX3 SOX10 RUNX3 TIMP3 SNAP25
BCL2 PIKFYVE BIRC2 FHIT RIN1 BAX NFKBIA MT-CO1 NFKB1 MFSD2A ARF6 MNX1 BEX2 TERT TEC EZHIP AKT1 SETD1B PPP1R1B DRAM1 CD4 MYC VPS33B GCM1 KIT
BRCA1 TNFSF10 EML4 RPLP0 HAS2 SLC38A2 ESR1 IRF2BP2 SERBP1 MYOF NCOA3 RABEP1 USO1 PDGFB SLC5A5 NPM1 TERF2 DEK EPHA2 RCAN3 APP PDIA3 CSNK2A1 MIR143 EIF4E
FGFR1OP2 TPM3 APOBEC3G IL17A CDK9 VAMP2 LYST LRRK2 IGF1 CTSG STAT3 UBQLN1 FOXO4 OBSCN TNF BCL10 PRDX4 HMGA1 NKD2 GLIS2 SH3PXD2A EWSR1 IFITM3 NECTIN1 IL15RA
RAB22A XIAP RAB3GAP1 ERVFRD-1 PTPN22 LY75 NRDC LIG4 ATL2 CDH13 VPS39 CSF1 PRSS2 MECOM MEN1 CXCR4 STX11 PRSS1 SS18 ID2 HLA-E ANKS1B MBP DDIT3 CNN3
CAV1 TRAF1 PLAUR ABL1 NCOA1 HMGB1 MIR150 CRLF2 CCDC88C BCL9L RELA SFPQ DCK LPA CCL5 SSX1 MFN2 SLC7A5 DNMT3A DDX3X TRA BSG PALS1 MRTFB ZMIZ1
ATOH8 GJA5 SNAPIN RAB8A CD81 RAB11FIP4 GC TRPC3 ETV6 PAM SIAH2 FGF16 VCL NPC1 PLEKHM1 TP63 TTYH1 TGFB3 CEBPE ERCC6 IL13 USP16 MAPK3 SFTPB TBC1D3C
CRTC3 UNC13D SEC22B AQP2 MFN1 CDH5 ETV5 CCNB3 TMPRSS2 BMP2 GOLGA1 NOLC1 RBM15 EGFR ADAM9 PRKN NRIP1 HIGD1A STK11 CASP8 IL1RN MAPK1 ATP6AP2 WDFY2 CREBBP
SS18L1 CXCL12 PILRA CDK16 MAML2 POLI CRTC1 PAX3 EDNRA TNFRSF6B APOC1 RACGAP1 DEFB4A HOXA13 PRDM16 ANXA5 TAB1 AFF3 MCOLN3 AMH GOLM1 MMP3 PATE4 PBX1 FGFR2
MYH9 BST2 ZFTA CD44 GCC1 SCGB1A1 CD46 NTN1 DCST2 NUP98 PHF1 NF1 BCL6 GLRA2 ATXN1 NEWENTRY MYH11 PATE2 TYMS HEXA SPECC1 DNMT3B TP53 SNAP23 ATF1
SLC7A11 RILP CBFA2T3 AVPR2 ARNT PRAM1 CHMP2B ELF4 SLC6A2 CFTR COL6A3 CNTF ABCC3 KRAS TLR4 TRPM2 KLK3 LITAF HCRTR2 STXBP2 MYB TYK2 EZH2 TAF15 MORC3
HOOK1 BIRC5 HLA-DPB1 RPH3A PRKAR1A AHRR DISC1 IL6ST DCSTAMP TNS3 RUNX1 HBA1 BCAS4 MYO6 ASPSCR1 CEP55 VAMP4 CEP85L PON1 BAIAP2L1 SCFV CR1 EEA1 PARD6A HOOK3
ATP6V0D2 STX2 CDKN1A MC2R P2RX7 VDR ADRM1 VPS41 GRM1 IL6R PICALM HEY1 STXBP1 VTI1B CDH1 MKNK1 SMG6 ICAM1 ATG4A TG PIM1 BST1 ATP6V0A1 MDS2 CD74
LYN ETV1 RABGEF1 SNCA SEPTIN2 TCF3 AFF1 MID1 AKTIP HSPA14 TNFRSF18 CD302 PLAG1 SLC12A1 VIM DTD1 LIFR RXRA TCF7L2 MRTFA CD38 FUS FGFR3 CD7 WWTR1
MAD2L1 RBFOX2 F8 PCNA USP2 OS9 MIEF1 BMP1 SPP1 GDNF PTH1R PRL CIC CTLA4 ZBTB16 HOXA9 RHOQ TACR1 MLLT10 STX17 AURKB DROSHA LPP SYT16 COG5
RAB5A MLF1 CCN1 VCP SET ZC3H7B CREB3L1 RANBP2 CDX1 SSBP2 DMPK NTRK3 ELK1 BCR FLI1 MIR221 NGB RARA CATSPERZ ESRRA STARD3 NUP214 CTSL WT1 NAB2
MN1 SLC2A4 SND1 SLAMF1 ITGB8 USP42 DNMT1 EGF ADAMTS4 PALB2 CFHR1 ODC1 PSENEN TOP1 MACROD1 CCND1 PDXP SMN1 MMP1 PSIP1 RND3 GPT CCR5 IL6 SYT1
VIPAS39 AIFM1 IFNB1 JAK2 NAA35 KLK2 STING1 FASLG STX3 PML SSX2 MARCKS RUNX1T1 SPHK1 NR4A3 NAPA CAMTA1 KIF5B CADM1 SCO2 MEAF6 ERVW-1 STX1A CCL2 TNFSF13B
ARRB1 CHMP1A PTPN1 NCF2 FLT4 IL2RA WFDC1 HDAC1 GH1 SFRP1 NCOR2 FGF2 TRAPPC3 RCAN1 FCGR2A BRD4 FER RHOA RARG AR CSF1R MIR21 CANT1 IL10 CT45A2
RSPO3 NOL4L HIF1A CDK2 INS MUC16 PDLIM7 IL18 ITGB1 TWIST1 RRM2 PRKACA LEO1 CREB1 FOSB CLASP1 DOT1L PINK1 CALCR AMFR NFIB ERC1 CLPB IL15 ACP5
RBL1 TFAP2A BRD3 ITGB6 VCPIP1 HSPB1 SNPH LAG3 STRN SPESP1 CCNL2 MAGI1 PRKCB STXBP3 CFH PIK3C3 PCA3 ABCG2 PAX5 VMP1 TCF12 CMPK1 TJP1 SEC31A CDKN2A
SPAG11B FOXO1 CD82 ROMO1 FIP1L1 HSPA4 CD209 DSTYK TERF2IP COL11A2 DUX4L1 TNFRSF10B HLF SCAMP2 SMARCA5 TRIP12 SUMO1 UHRF1 CEACAM1 GZMB PPARG STAT5B PACSIN3 PPA2 STX4
COL1A1 ABCB5 PATE1 FGFR1 CARS1 TGFA SUZ12 CRISP3 CCNL1 HNRNPH1 UVRAG CBFB BAD PCDH7 DNM2 DIABLO PJA2 VAMP7 SLC45A3 GOPC SEPTIN9 CXCL8 YY1 SGMS2 MIR99A
ROS1 ADRB2 PAX8 GJA1 MLLT3 MIR222 APLNR NCR3 MYO18A SIRPA MUC1 RAB7A RAC1 MYOD1 TLX3 CTSB FN1 NUPR1 FGL1 GJC1 GCG RSPO2 PDGFRA NTHL1 MIR155
EPO DHH MAP3K7 ARSA RPS3 ATL1 PPARGC1B HDAC6 HIP1 ANTXR2 NUTM1 TACC3 CDC42 CYP24A1 ACTB PLK1 STX18 CCDC33 NSF PXT1 BRAF KIAA1549 P2RY8 GARIN2 SLC3A2
NKX2-1 GLI1 RNH1 BCOR HMGA2 SLC2A1 SFTPD CD63 TFG PRKCA PANX1 CIDEB FTH1 TNFRSF1A PRDX3 STAT6 BRI3 TFIP11 PBRM1 SORL1 DYSF MBTD1 AUTS2 EP300 MLLT1
FOXR1 FLT3 H2AX IL22 RBM6 RARB HTATIP2 ADAM12 SOD1
